# TREX complex

Organism: Homo sapiens
Source: Harmonizome dataset CORUM Protein Complexes
Set type: protein complex
Association: protein-protein complex associations from curated complexes
Measurement: association by literature curation

The transcription export (TREX) complex couples transcription elongation by RNA polymerase II to mRNA export. The complex associates with the polymerase and travels with it along the length of the transcribed gene. TREX is composed of the THO transcription elongation complex as well as other proteins that couple THO to mRNA export proteins. The TREX complex is known to be found in a wide range of eukaryotes, including S. cerevisiae and metazoans. (Gene Ontology, GO_0000346)

Genes (8):
THOC6, THOC2, THOC7, THOC3, ALYREF, THOC5, DDX39B, THOC1

Link: http://mips.helmholtz-muenchen.de/genre/proj/corum/complexdetails.html?id=770
